Term: ICD10:N46
Species: Homo sapiens
Database: DISEASES (Jensen lab), knowledge channel; confidence from 1 to 5

Genes annotated directly (3):
- AURKC (aurora kinase C): confidence 5, MedlinePlus
- CFTR (CF transmembrane conductance regulator): confidence 5, MedlinePlus
- DPY19L2 (dpy-19 like 2): confidence 5, MedlinePlus
